Organism: Homo sapiens
Source: Harmonizome dataset Reactome Pathways 2024
Set type: pathway
Association: protein-pathway associations from curated pathways
Measurement: association by literature curation

Genes (300):
FBLN2, COL9A2, MATN3, ITGB3, COL24A1, COL4A5, BMP4, THBS1, CAPNS2, ITGA8, COL6A2, COL4A4, MMP13, CTRB1, LAMC1, ICAM4, FBN2, PRKCA, ELN, COL6A6, ADAM12, PCOLCE, CTSB, CAPN14, SDC2,
MADCAM1, PDGFA, MFAP4, ITGB2, FGB, DCN, LOXL3, HTRA1, FMOD, TGFB1, COL9A1, DMD, TIMP1, ADAM9, CTSV, CAPNS1, EFEMP2, COL16A1, PECAM1, LTBP2, VCAN, CAPN2, CD44, MMP11, COL23A1,
ADAM19, CD47, SH3PXD2A, LTBP3, TNN, CAPN11, DDR2, ADAM17, FBN3, BMP2, MMP19, TNXB, CAPN15, MFAP5, ITGA6, FGA, TRAPPC4, CAPN1, HSPG2, COL6A1, LAMB2, LAMB3, NRXN1, COLGALT1, NCSTN,
CEACAM8, OPTC, LAMA2, FBLN1, KDR, COL1A2, EFEMP1, LUM, COL14A1, TPSAB1, ADAMTS5, PLOD1, TTR, ADAM15, TLL2, MMP8, CTRB2, COL28A1, TLL1, CAPN9, MATN4, P4HB, SCUBE3, ADAMTS1, CDH1,
COL5A2, COL1A1, FURIN, NTN4, ITGAM, ITGAX, ADAM8, SERPINE1, ADAM10, KLK2, CAPN7, PLOD3, MUSK, COL13A1, BMP7, SDC4, NCAM1, CASK, FGF2, LOXL1, COL22A1, VWF, BMP10, CASP3, A2M,
MMP9, ITGB5, NID2, MMP1, FBLN5, ADAMTS9, LAMC2, DAG1, LOX, JAM2, ITGAL, COL4A2, CTSD, LTBP4, COL8A1, PCOLCE2, SCUBE1, AGRN, ITGAV, PLEC, ITGA2B, MMP20, MATN1, ITGA2, COL11A1,
COL8A2, COMP, CAPN13, COL27A1, COL15A1, COL19A1, CTSK, BGN, ITGA11, VCAM1, CAST, PLOD2, MFAP2, SPARC, LAMA4, MMP7, COL5A3, DSPP, TGFB3, HAPLN1, EMILIN3, CAPN3, P4HA3, ACAN, ITGA5,
ITGB4, CAPN5, COL3A1, MMP24, COL2A1, PDGFB, FN1, ADAMTS4, ITGA10, CAPN12, MMP2, DMP1, SDC1, MMP14, P3H3, VTN, ADAMTS16, LTBP1, CAPN10, ITGAD, F11R, ITGB7, MMP12, ICAM1, CEACAM6,
ITGA1, DST, MMP3, ITGB1, MMP16, FBN1, ADAMTS2, COL4A6, ITGAE, PPIB, DDR1, TGFB2, NCAN, NID1, BMP1, ITGB8, APP, COL5A1, TNR, ADAMTS18, ICAM2, SPOCK3, LAMB1, LAMA1, JAM3,
LOXL4, PRSS1, COL6A5, BCAN, KLK7, ITGB6, ADAMTS3, MMP17, COLGALT2, COL12A1, PSEN1, ASPN, COL21A1, SPP1, LAMC3, KLKB1, EMILIN2, COL11A2, CRTAP, BSG, EMILIN1, MFAP3, LOXL2, CTSS, ITGA7,
COL4A1, MMP15, CMA1, LAMA5, CTSG, MMP25, MMP10, TIMP2, LAMA3, COL6A3, COL20A1, COL9A3, ICAM3, ITGA3, COL25A1, P3H1, GDF5, SERPINH1, CTSL, COL18A1, ACTN1, PHYKPL, ITGA9, ITGA4, SDC3,
LRP4, COL4A3, ICAM5, PTPRS, COL17A1, COL10A1, TNC, PLG, P4HA1, IBSP, P3H2, CAPN8, COL7A1, CD151, PRSS2, FGG, TMPRSS6, ADAMTS8, ADAMTS14, CEACAM1, P4HA2, COL26A1, ELANE, PXDN, CAPN6

Gene set: Extracellular matrix organization
A process that is carried out at the cellular level which results in the assembly, arrangement of constituent parts, or disassembly of an extracellular matrix. (Gene Ontology, GO_0030198)
Link: https://reactome.org/PathwayBrowser/#/R-HSA-1474244
